Organism: Homo sapiens
Source: miEAA, GO Annotations indirect mature

microRNAs (30):
- hsa-miR-100-5p
- hsa-miR-10a-5p
- hsa-miR-122-5p
- hsa-miR-1281
- hsa-miR-1908-5p
- hsa-miR-197-3p
- hsa-miR-199a-3p
- hsa-miR-199a-5p
- hsa-miR-3155a
- hsa-miR-3155b
- hsa-miR-3160-5p
- hsa-miR-3187-3p
- hsa-miR-411-5p
- hsa-miR-4435
- hsa-miR-4524a-3p
- hsa-miR-4524b-3p
- hsa-miR-4701-5p
- hsa-miR-4714-3p
- hsa-miR-4716-5p
- hsa-miR-4755-3p
- hsa-miR-4778-3p
- hsa-miR-4781-3p
- hsa-miR-484
- hsa-miR-548s
- hsa-miR-588
- hsa-miR-6795-3p
- hsa-miR-6823-5p
- hsa-miR-6826-3p
- hsa-miR-6832-5p
- hsa-miR-6875-3p

microRNA set: locomotory exploration behavior (GO:0035641)
